IRF1
Homo sapiens, Harmonizome dataset JASPAR Predicted Transcription Factor Targets

interferon regulatory factor 1. IRF1 encodes interferon regulatory factor 1, a member of the interferon regulatory transcription factor (IRF) family. IRF1 serves as an activator of interferons alpha and beta transcription, and in mouse it has been shown to be required for double-stranded RNA induction of these genes. IRF1 also functions as a transcription activator of genes induced by interferons alpha, beta, and gamma. Further, IRF1 has been shown to play roles in regulating apoptosis and tumor-suppressoion. [provided by RefSeq, Jul 2008] (NCBI Entrez Gene Database, 3659)

Link: http://www.ncbi.nlm.nih.gov/gene/3659
Set type: transcription factor
Association: target gene-transcription factor associations predicted using known transcription factor binding site motifs
Measurement: association by computational motif search

Genes (39):
TNXB, WASHC2A, RFLNB, FLOT1, BRD2, REXO1L2P, LOC401242, B9D2, RFPL4B, HCP5, TRIM40, EHMT2, MIR3687-1, ATP6V1G2-DDX39B, GPHRB, LSM2, VARS1, HCG26, GNL1, RNF39, TRIM26, TNF, TCF19, MILR1, REXO1L1P,
SLC25A26, DDX39B, NBPF14, ZFP57, RFC1, HLA-E, LINC00685, GTPBP6, CYP21A2, FCGR1BP, PRRC2A, MIR3648-1, NEU1, SNPH
